# 15901920-Table3

Organism: Homo sapiens
Source: Harmonizome dataset GeneSigDB Published Gene Signatures
Set type: PubMedID
Association: gene-PubMedID associations by PubMedID of publication reporting gene signature
Measurement: association by data aggregation

Genes (15):
- CPA1 (carboxypeptidase A1)
- CREG1 (cellular repressor of E1A stimulated genes 1)
- CYP17A1 (cytochrome P450 family 17 subfamily A member 1)
- GJA1 (gap junction protein alpha 1)
- HAO2 (hydroxyacid oxidase 2)
- HMGCS2 (3-hydroxy-3-methylglutaryl-CoA synthase 2)
- LHCGR (luteinizing hormone/choriogonadotropin receptor)
- NPPC (natriuretic peptide C)
- PGR (progesterone receptor)
- PLA2G1B (phospholipase A2 group IB)
- SLC16A1 (solute carrier family 16 member 1)
- SLC18A3 (solute carrier family 18 member A3)
- SPRR1A (small proline rich protein 1A)
- STAR (steroidogenic acute regulatory protein)
- ZNF354A (zinc finger protein 354A)

Study: PMID:15901920
Link: http://genesigdb.org/genesigdb/signaturedetail.jsp?signatureId=15901920-Table3
